Organism: Homo sapiens
Source: Human Phenotype Ontology gene annotations

Genes with this phenotype in their diseases (5):
- PPARG (peroxisome proliferator activated receptor gamma): PPARG-related familial partial lipodystrophy (ORPHA:79083, occasional)
- COL6A2 (collagen type VI alpha 2 chain): Bethlem myopathy 1B (OMIM:620725, 2/2)
- LMNA (lamin A/C): Familial partial lipodystrophy, Dunnigan type (ORPHA:2348, occasional)
- STAC3 (SH3 and cysteine rich domain 3): Native American myopathy (ORPHA:168572, frequent)
- ACTA1 (actin alpha 1, skeletal muscle): congenital myopathy 2c, severe infantile, autosomal dominant (OMIM:620278, 1/1)

Further genes annotated to more specific terms (126):
AARS2, ACTN2, ADGRG6, AHCY, AIFM1, ALDOA, ALG2, ANO5, ANXA11, ASCC1, CACNA1S, CAPN3, CASQ1, CAV3, CAVIN1, CCDC174, CFL2, CHRNB1, CLCN6, COL12A1, COL13A1, COL6A1, COL6A3, COQ7, COXFA4,
CRYAB, CTBP1, DAG1, DMD, DNAJB6, DPM3, DTNA, DYSF, FDXR, FHL1, FKTN, GARS1, GIPC1, GNE, GUK1, HNRNPA1, HNRNPA2B1, HPDL, HSPB8, ISCU, ITGA7, JAG2, KBTBD13, KIF5A, KLHL41,
KY, LAMA2, LMOD3, LRP12, LYRM4, MAP3K20, MATR3, MB, MEGF10, MFN2, MICU1, MIPEP, MLIP, MSTO1, MTM1, MYH14, MYH2, MYL1, MYL2, MYOT, MYPN, NEB, NEFH, NEK9, NOTCH2NLC,
OBSCN, OPA1, ORAI1, PACSIN3, PFKM, PLEC, POLG, POMGNT1, POMT1, POMT2, POPDC1, POPDC3, RFC4, RILPL1, RYR1, RYR3, SCN4A, SCO2, SELENON, SGCA, SGCB, SGCG, SLC25A12, SMN1, SMPX,
SQSTM1, STIM1, SUCLG1, SYNE1, SYNE2, SYT2, TAMM41, TBCK, TCAP, THOC2, TMEM43, TNNC2, TNNT1, TOR1AIP1, TPM2, TPM3, TRIM32, TRIM63, TRIP4, TTN, TUBA4A, TWNK, UNC45B, VCP, VRK1,
YME1L1

Phenotype: Abnormality of skeletal muscle fiber size
Any abnormality of the size of the skeletal muscle cell.
Identifier: HP:0012084
Synonyms: Abnormality of skeletal muscle fibre size
Parent terms: is a Abnormal muscle fiber morphology
Child terms with annotated genes: Increased variability in muscle fiber diameter (126); Type 1 fibers relatively smaller than type 2 fibers (3)
